Organism: Homo sapiens
Source: ChEA3 tissue library, osteoblast
Content: genes co-expressed with the factor in samples of this tissue

Co-expressed genes (300):
ZNF626, ZNF563, ZNF780A, ZNF654, ZNF426, PLEKHA3, RAB22A, INTS6, PIAS2, DRC9, KRABD5, STRN3, PEX13, CRPPA, KTN1, BROX, RAB21, SENP5, ZNF264, CLN5, ZNF268, ITPRID1, SPATA7, BTBD9, CCDC91,
AP002962.1, PURA, GIN1, SCAI, TAS2R18P, EFCAB6, EPC1, DNAH14, UGT1A1, TRIM23, TEX9, EFCAB5, ACSM2B, ARIH1, ZNF568, ZNF277, LRIG2, ZNF250, ZNF844, ZNF570, APC, VCPIP1, C6orf163, CHIC1, RO60,
TOGARAM1, SUGT1, METTL15, ZNF280D, ZFP82, HSPA8P19, LIN7C, MTERF1, ANKAR, FBXL20, ENPP7P8, B4GALNT2, GDAP2, TRPS1, SMAD2, DNAJC24, ABCA13, RP11-646I6.3, BRWD1, PTPN4, ZNF480, AC093642.5, ACAP1, AGO3, BSPRY,
THAP6, PTEN, ANGPTL3, TRAPPC3L, SLC22A25, DDHD1, LYPLAL1, RP11-749H20.3, ZNF585A, HACE1, AMN1, ZNF429, YIPF6, SNX13, RAP2A, PHF3, ZFP14, CTD-2311M21.2, DNAI4, ZNF638, MLLT3, ZNF652, CCDC169, ZNF717, SIGLEC8,
TOR1AIP2, HAPSTR1, TPRG1, ATL3, TBC1D32, CYP46A1, RIC8B, BMP2KL, PPP1R2, RP11-453N18.1, H2BC7, RB1CC1, ZSCAN20, ANKRD12, PATE2, CLLU1, AP004289.1, SPATA6L, REST, ATF2, BNIP2, NAPG, SLC24A2, ERGIC2, MPV17L,
RP11-33B1.1, ZCCHC7, ZNF571, RP11-274J7.3, TPH2, RP11-709A23.2, RPS20P20, ZC3H6, ZNF430, ZNF562, RP4-597J3.1, BAZ2B, ZNF254, ZNF791, ZNF91, GTPBP10, CTD-2554C21.2, RP11-437B10.1, ANKRD36B, LHFPL5, HTR3B, SLC25A51, ANKRD20A19P, AGGF1, SDCCAG8,
POU5F2, CYP20A1, ZNF765, RAB33B, CHMP1B2P, DELEC1, RP11-8L18.2, FCRL5, ZNF836, DNAL1, BNIP3P42, MPPED2, FBXL4, PATE4, FBXO25, RPS4XP5, EML6, ADAM20, RP11-454F8.2, H3C2, ARL5A, ADAM32, VNN3P, H2AC8, MCCD1,
NAA30, RP11-226E21.4, CCDC83, DENND4A, TPTE2P2, FMO5, BLID, DMXL1, GTF2IP7, APLF, OXR1, ZNF121, ZNF780B, SYNE1, ZNF708, SEC14L5, TSPAN19, RP11-484L7.2, DPYSL2, H3C11, KDM4C, LCLAT1, RP11-697N18.1, TCAIM, GCSAML,
TBC1D23, NRSN1, HIPK3, ANGEL2, ZNF557, CIBAR1, RP11-484L7.1, TTC34, H3C1, ZNF141, TRIM13, RP11-507M3.1, GUSBP1, RPS14P4, ZNF451, SYCP3, ZNF564, PIGB, CSNK1G3, FGGY, CCDC171, CREBRF, IRAK1BP1, DSEL, FBXO15,
LAMTOR3, AL354822.1, POU5F1P5, HECA, H2AC12, FABP2, NOTCH2NLA, SLC41A2, CECR7, OR11A1, ZNF813, AC016549.1, PSMD10P1, ASPA, GLRA3, AC005189.6, ATM, RGSL1, GAN, RPL17P40, ADGB, POC1B, SCAMP1, AC019070.1, APPBP2,
MAPK9, ZNF148, ZNF75A, INMT, LECT2, TPRXL, ZNF680, UHRF2P1, DCUN1D1, SUCLG2P4, H4C11, RP11-24B13.2, CTD-2375G15.1, SBF2, AC002543.2, RP11-157K17.5, KANSL1L, GOLGA2P11, H3C3, AC000367.1, ZDHHC20, TMEM106B, H4C3, TMEM33, TENT5A,
ZNF808, TIGD1, ZNF442, H3C10, SLC25A39P1, PPEF2, TCP11L2, RP11-403I13.4, H2AC13, RP11-174F8.1, HLA-DPB2, ANKRD36, KRR1, POF1B, EFCAB3, RC3H1, SPATA31G1, RP11-674I16.1, RPS15AP6, METTL6, PLLP, RP11-474L11.5, H2BC15, SLC1A6, SLC52A3

Transcription factor: ZNF790 (zinc finger protein 790)
